Organism: Macaca mulatta
Source: Gene Ontology annotations
Aspect: biological process
Evidence codes: IBA biological aspect of ancestor; IEA electronic annotation

Genes annotated directly (2):
- MCM3AP (minichromosome maintenance complex component 3 associated protein): involved in, IEA
- PCID2 (PCI domain containing 2): involved in, IEA; IBA

Genes annotated directly: involved in, IBA; IEA (4):
- ENY2 (ENY2 transcription and export complex 2 subunit)
- GLE1 (GLE1 RNA export mediator)
- POLDIP3 (DNA polymerase delta interacting protein 3)
- THOC2 (THO complex subunit 2)

Genes annotated directly: involved in, IBA (15):
- DDX25 (DEAD-box helicase 25)
- F6W8R8
- IWS1 (interacts with SUPT6H, CTD assembly factor 1)
- LOC693880
- LOC709576 (ATP-dependent RNA helicase DDX19B)
- NUP133 (nucleoporin 133)
- NUP160 (nucleoporin 160)
- NUP93 (nucleoporin 93)
- NXF1 (nuclear RNA export factor 1)
- NXF3 (nuclear RNA export factor 3)
- NXT1 (nuclear transport factor 2 like export factor 1)
- NXT2 (nuclear transport factor 2 like export factor 2)
- RAN (RAN, member RAS oncogene family)
- ZC3H11A (zinc finger CCCH-type containing 11A)
- ZC3H11D (zinc finger CCCH-type containing 11D)

GO term: poly(A)+ mRNA export from nucleus
The directed movement of poly(A)+ mRNA out of the nucleus into the cytoplasm.
Identifier: GO:0016973
Synonyms: poly(A) mRNA export from nucleus; poly(A)+ mRNA export from cell nucleus; poly(A)+ mRNA export out of nucleus; poly(A)+ mRNA transport from nucleus to cytoplasm; poly(A)+ mRNA-nucleus export
Parent terms: is a mRNA export from nucleus
